Organism: Mus musculus
Source: Alliance of Genome Resources disease annotations
Evidence codes: IEA electronic annotation; TAS traceable author statement

Associated genes (11):
- Aars1 (alanyl-tRNA synthetase 1): implicated via orthology, IEA based on AARS1 (Hsa)
- Acer3 (alkaline ceramidase 3): implicated via orthology, IEA based on YDC1 (Sce), YPC1 (Sce)
- Clcn2 (chloride channel, voltage-sensitive 2): implicated, TAS (Clcn2<nmf289>) PMID:28859131
- Dars2 (aspartyl-tRNA synthetase 2 (mitochondrial)): implicated via orthology, IEA based on MSD1 (Sce)
- Eif2s1 (eukaryotic translation initiation factor 2, subunit 1 alpha): implicated via orthology, IEA based on SUI2 (Sce)
- Eif2s2 (eukaryotic translation initiation factor 2 subunit 2 beta): implicated via orthology, IEA based on SUI3 (Sce)
- Eif2s3x (eukaryotic translation initiation factor 2, subunit 3, structural gene X-linked): implicated via orthology, IEA based on GCD11 (Sce)
- Eif2s3y (eukaryotic translation initiation factor 2, subunit 3, structural gene Y-linked): implicated via orthology, IEA based on GCD11 (Sce)
- Fbp2 (fructose bisphosphatase 2): implicated via orthology, IEA based on FBP2 (Hsa)
- Polr1d (polymerase (RNA) I polypeptide D): implicated via orthology, IEA based on RPC19 (Sce)
- Sdha (succinate dehydrogenase complex, subunit A, flavoprotein (Fp)): implicated via orthology, IEA based on SDH1 (Sce)

Further genes annotated to more specific terms (68):
Aars2, Abcd1, Abcd2, Abcd3, Acbd5, Acox1, Acsbg1, Acsbg2, Acsbg3, Aimp1, Aimp2, Aqp4, Aspa, Atp11a, Cldn11, Cnp, Csf1r, Cst3, Degs1, Degs1l, Eif2b1, Eif2b2, Eif2b3, Eif2b4, Eif2b5,
Elovl1, Elovl7, Eprs1, Gfap, Gjc2, Gprc5b, Hepacam, Hikeshi, Hspd1, Htra1, Hycc1, Hycc2, Lamb1, Lmnb1, Lsm7, Mal, Mlc1, Mmp10, Mmp2, Mmp9, Nkx6-2, Notch3, Pex5, Plp1, Polr1a,
Polr1c, Polr3a, Polr3b, Polr3k, Pycr2, Rars1, Rnaset2a, Rnaset2b, Rnf220, Slc35b2, Sod2, Timp1, Tmem106b, Tmem163, Tmem63a, Tubb4a, Ufm1, Vps11

Disease: leukodystrophy
A cerebral degeneration characterized by dysfunction of the white matter of the brain.
Identifier: DOID:10579
Parent terms: is a cerebral degeneration
Child terms with annotated genes: adult onset demyelinating leukodystrophy (1); hypomyelinating leukodystrophy (30); leukoencephalopathy with vanishing white matter (5); progressive leukoencephalopathy with ovarian failure (1); adult-onset leukoencephalopathy without lacunae (1); early childhood-onset progressive leukodystrophy (1); autosomal dominant adult-onset leukodystrophy without amyloid angiopathy (1); leukodystrophy and cerebellar atrophy (1); spastic ataxia 8 (1); megalencephalic leukoencephalopathy with subcortical cysts (4); adult-onset leukoencephalopathy with axonal spheroids and pigmented glia (1); retinal dystrophy with leukodystrophy (1); RNASET2-deficient cystic leukoencephalopathy (2); adrenoleukodystrophy (14); CADASIL (2); Canavan disease (2); Alexander disease (1)
